Slc35a5
Mus musculus, miEAA, NPInter mature

microRNAs (10):
mmu-miR-186-3p, mmu-miR-19a-3p, mmu-miR-19b-3p, mmu-miR-361-5p, mmu-miR-669n, mmu-miR-669o-5p, mmu-miR-694, mmu-miR-743a-3p, mmu-miR-743b-3p, mmu-miR-804
